Organism: Homo sapiens
Source: Harmonizome dataset GO Cellular Component Annotations 2025
Set type: cellular component
Association: gene-cellular component associations from curated gene annotations
Measurement: association by literature curation

Genes (8):
- GAD1 (glutamate decarboxylase 1)
- HSPA8 (heat shock protein family A (Hsp70) member 8)
- DNAJC5 (DnaJ heat shock protein family (Hsp40) member C5)
- VAMP2 (vesicle associated membrane protein 2)
- SYT1 (synaptotagmin 1)
- GAD2 (glutamate decarboxylase 2)
- RAB3A (RAB3A, member RAS oncogene family)
- SLC32A1 (solute carrier family 32 member 1)

Gene list: clathrin-sculpted gamma-aminobutyric acid transport vesicle
A clathrin-sculpted lipid bilayer membrane-enclosed vesicle after clathrin release and containing gamma-aminobutyric acid transport vesicle. (Gene Ontology, GO_0061200)
Link: http://amigo.geneontology.org/amigo/term/GO:0061200
